Disease: congenital bile acid synthesis defect 4
Species: Mus musculus
Database: Alliance of Genome Resources disease annotations
Description: A congenital bile acid synthesis defect characterized by intrahepatic cholestasis, malabsorption of fat and fat-soluble vitamins, decreased serum cholesterol, and increased levels of THCA in bile, serum and urine that has material basis in homozygous mutation in the AMACR gene on chromosome 5p13.
Identifier: DOID:0111068
Synonyms: Cbas4; intrahepatic cholestasis with defective conversion of trihydroxycoprostanic acid to cholic acid; Trihydroxycoprostanic acid in bile
Parent terms: is a congenital bile acid synthesis defect; is a intrahepatic cholestasis; is a peroxisomal disease
Evidence codes: IEA electronic annotation

Associated genes (1):
- Amacr (alpha-methylacyl-CoA racemase): implicated via orthology, IEA based on AMACR (Hsa)
